# age related macular degeneration 15

Organism: Homo sapiens
Source: Rat Genome Database disease ontology annotations
Evidence codes: IAGP association of genotype and phenotype

An age related macular degeneration conferred by variation in the C9 gene on chromosome 5p13.

Genes annotated directly (1):
- C9 (complement C9): IAGP from OMIM; IAGP from ClinVar PMID:25741868

Identifier: DOID:0110027
Synonyms: ARMD15
Parent terms: is a age related macular degeneration
